1-alkyl-2-acetylglycerophosphocholine esterase complex
Xenopus laevis, Gene Ontology annotations

An enzyme complex composed of two catalytic alpha subunits, which form a catalytic dimer, and a non-catalytic, regulatory beta subunit; the catalytic dimer may be an alpha1/alpha1 or alpha2/alpha2 homodimer, or an alpha1/alpha2 heterodimer. Modulates the action of platelet-activating factor (PAF).

Identifier: GO:0008247
Synonyms: 2-acetyl-1-alkylglycerophosphocholine esterase complex; platelet-activating factor acetylhydrolase complex
Parent terms: is a catalytic complex
Aspect: cellular component
Evidence codes: ISS sequence or structural similarity

Genes annotated directly (1):
- pafah1b1.L (platelet activating factor acetylhydrolase 1b regulatory subunit 1 L homeolog): part of, ISS
